Organism: Canis lupus familiaris
Source: Gene Ontology annotations
Aspect: molecular function
Evidence codes: IBA biological aspect of ancestor; IEA electronic annotation

Genes annotated directly (2):
- DTYMK: enables, IEA; IBA
- CMPK2: enables, IEA

GO term: dTMP kinase activity
Catalysis of the reaction: dTMP + ATP = dTDP + ADP.
Identifier: GO:0004798
Synonyms: thymidylate kinase activity
Parent terms: is a deoxynucleoside phosphate kinase activity, ATP as phosphate donor
